Gene list: CDK9
Species: Homo sapiens
Database: Harmonizome dataset Pathway Commons Protein-Protein Interactions
Description: cyclin-dependent kinase 9. The protein encoded by this gene is a member of the cyclin-dependent protein kinase (CDK) family. CDK family members are highly similar to the gene products of S. cerevisiae cdc28, and S. pombe cdc2, and known as important cell cycle regulators. This kinase was found to be a component of the multiprotein complex TAK/P-TEFb, which is an elongation factor for RNA polymerase II-directed transcription and functions by phosphorylating the C-terminal domain of the largest subunit of RNA polymerase II. This protein forms a complex with and is regulated by its regulatory subunit cyclin T or cyclin K. HIV-1 Tat protein was found to interact with this protein and cyclin T, which suggested a possible involvement of this protein in AIDS. [provided by RefSeq, Jul 2008] (NCBI Entrez Gene Database, 1025)
Link: http://www.ncbi.nlm.nih.gov/gene/1025
Set type: interacting protein
Association: protein-protein associations from low-throughput or high-throughput protein-protein interaction data
Measurement: association by data aggregation

Genes (1100):
AAK1, ABCF1, ABCF3, ABL1, ABL2, ACIN1, ACOX3, ACTB, ACTL6A, ACTN4, ACTR1A, ACTR2, ACVR1, ACVR1B, ACVR2B, ADAM28, ADCK1, ADK, ADNP, AFF1, AFF2, AFF3, AFF4, AFG2A, AFG2B,
AGO1, AGO2, AHCYL1, AHCYL2, AHNAK, AHRR, AHSA1, AIP, AKAP8, ALDOA, ALPK3, ANAPC1, ANAPC2, ANAPC5, ANAPC7, ANKMY2, ANLN, ANP32A, ANXA11, ANXA2, ANXA7, AP1B1, AP2A1, AP2B1, AP2M1,
AP3B1, APBB1IP, API5, AQR, AR, ARAF, ARAP1, ARCN1, ARF4, ARF5, ARFGEF2, ARFIP1, ARGLU1, ARHGEF1, ARHGEF2, ARID1A, ARID3B, ATAD3B, ATF2, ATM, ATP1A1, ATP5F1A, ATP5F1B, ATP5F1C, ATR,
ATRIP, ATRX, AURKA, AURKB, AZI2, BABAM1, BARD1, BAZ1A, BCAS2, BCL10, BCL7C, BCLAF1, BID, BLK, BLM, BMP2K, BMPR1A, BRAF, BRCA1, BRD2, BRD3, BRD4, BRD7, BRD8, BRDT,
BRIX1, BTAF1, BTK, BUB1, BUB1B, BUB3, BZW1, BZW2, C2CD5, CACYBP, CAD, CAMK2A, CAMK2B, CAMK2D, CAMK2G, CAMKK2, CAND1, CAPG, CAPZA1, CARD10, CASK, CCDC87, CCNB1, CCNC, CCNH,
CCNK, CCNT1, CCNT2, CCT2, CCT3, CCT4, CCT5, CCT6A, CCT7, CCT8, CDC16, CDC20, CDC23, CDC27, CDC34, CDC37, CDC37L1, CDC42BPA, CDC5L, CDC7, CDC73, CDK1, CDK11A, CDK11B, CDK12,
CDK13, CDK15, CDK19, CDK2, CDK3, CDK4, CDK5, CDK5R1, CDK7, CDK8, CDKN2AIP, CHD1L, CHD3, CHD4, CHD7, CHD8, CHEK1, CHERP, CHORDC1, CHUK, CKAP5, CLASP1, CLINT1, CLK1, CLK3,
CLP1, CLSPN, CNOT1, CNOT10, CNOT12, CNOT3, CNOT9, COPA, COPB1, COPB2, COPG1, COPG2, COPS3, COPS5, COPS6, COQ8A, CPNE3, CPSF1, CPSF2, CPSF3, CPSF4, CPSF7, CSE1L, CSK, CSNK1A1,
CSNK1A1L, CSNK1D, CSNK1E, CSNK1G1, CSNK1G2, CSNK1G3, CSNK2A1, CSNK2A2, CSNK2B, CSTF3, CTDP1, CTDSPL, CTNNA1, CTNND1, CTTN, CUL1, CWC15, DCAF16, DCK, DCTN1, DCTN2, DCTPP1, DDB1, DDR1, DDX1,
DDX17, DDX19A, DDX19B, DDX21, DDX23, DDX39A, DDX39B, DDX3X, DDX41, DDX42, DDX46, DDX47, DDX5, DDX6, DEPDC7, DHX15, DHX30, DHX8, DHX9, DIAPH1, DIAPH3, DIDO1, DMAP1, DNAJA1, DNAJB6,
DNAJC13, DNM1L, DNM2, DOCK1, DOCK2, DOCK5, DOCK8, DOK1, DOK2, DPF2, DRG1, DSP, DTYMK, DYNC1H1, DYNC1LI1, DYNC1LI2, DYRK1A, EAF1, EAF2, EBNA1BP2, ECT2, EDC4, EEF1A1, EEFSEC, EFTUD2,
EGFR, EGLN1, EHD1, EHD4, EHMT1, EIF2AK1, EIF2AK2, EIF2AK4, EIF2B4, EIF2D, EIF2S1, EIF2S2, EIF2S3, EIF3B, EIF3E, EIF3G, EIF3H, EIF3I, EIF3J, EIF3L, EIF4A1, EIF4A2, EIF4A3, EIF4G2, EIF5B,
ELAVL1, ELF2, ELL, ELL2, ELL3, ELP1, ENAH, EPB41L3, EPHA2, EPHA5, EPHA7, EPHB1, EPHB2, EPHB3, EPHB4, EPPK1, EPS8L2, ERAL1, ERBB2, ERCC1, ERCC6L, ETF1, ETV6, EWSR1, EXOC1,
EXOC2, EXOC3, EXOC4, EXOC5, EXOC7, EXOSC10, EXOSC5, EXOSC6, FAF1, FANCD2, FANCI, FASN, FBN2, FBXO25, FBXO3, FEN1, FER, FERMT1, FES, FGFR1, FGFR4, FGR, FHOD1, FIP1L1, FKBP5,
FRYL, FUBP1, FUS, FYN, FYTTD1, G3BP1, G3BP2, GAK, GAPDH, GAPVD1, GATA6, GATAD2A, GATAD2B, GCN1, GEMIN4, GEMIN6, GFPT1, GLMN, GMPS, GNA14, GNAS, GNB3, GOLGB1, GPS2, GRAMD1A,
GRN, GSDME, GSK3A, GSK3B, GSPT1, GSS, GTF2F1, GTF2I, GTF3C1, GTF3C2, GTF3C3, GTF3C4, GTF3C5, GTPBP1, GTPBP4, GULP1, H1-1, H2BC21, HAUS7, HBS1L, HCK, HDAC1, HDAC2, HDAC3, HDLBP,
HELLS, HEXIM1, HEXIM2, HIC2, HIP1R, HIPK1, HIRA, HLTF, HNRNPA0, HNRNPA1, HNRNPA2B1, HNRNPA3, HNRNPAB, HNRNPC, HNRNPD, HNRNPF, HNRNPH1, HNRNPH3, HNRNPK, HNRNPM, HNRNPR, HNRNPU, HRNR, HSP90AA1, HSP90AB1,
HSP90B1, HSPA12A, HSPA1B, HSPA2, HSPA5, HSPA6, HSPA8, HSPB1, HSPD1, HTATSF1, HUWE1, IGF1R, IGF2BP1, IGF2BP2, IK, IKBKE, IKBKG, IL6ST, ILF2, ILF3, ILK, IMMT, INPPL1, INSR, INTS1,
INTS12, INTS13, INTS3, INTS6, INTS8, IPO5, IPO7, IPO9, IQGAP1, ITPK1, JAK1, JAK2, JMJD6, KANSL1, KDM1A, KHDRBS1, KIF11, KIF21A, KIF27, KIF2C, KIF4A, KIFBP, KIT, KMT2A, KMT2D,
KNL1, KPNA1, KPNA2, KPNB1, KTI12, LANCL2, LARP7, LAS1L, LDLRAP1, LENG9, LIMK1, LIMK2, LIMS1, LMNA, LMO7, LRRC1, LRRC40, LRRC47, LRWD1, LSM14A, LUC7L2, LYN, MACF1, MAD1L1, MAGED2,
MAGEE2, MAP2K2, MAP2K3, MAP2K4, MAP2K7, MAP3K11, MAP3K2, MAP3K3, MAP3K4, MAP4K2, MAP4K5, MAP7, MAPK1, MAPK14, MAPK15, MAPK3, MAPK6, MAPK8, MAPK9, MARK1, MARK2, MARK3, MARK4, MARS1, MASP1,
MATR3, MBD3, MBP, MCM4, MCMBP, MDFIC, MDM2, MDN1, MED1, MED10, MED11, MED12, MED12L, MED13, MED13L, MED14, MED15, MED16, MED17, MED18, MED19, MED20, MED21, MED23, MED24,
MED25, MED26, MED27, MED28, MED29, MED31, MED4, MED6, MED7, MED8, MED9, MELK, MEPCE, METTL13, MLH1, MLKL, MLLT1, MLLT3, MNAT1, MORF4L1, MORF4L2, MPP2, MRE11, MRPS27, MSH2,
MSH6, MSL1, MSL2, MTA2, MTA3, MTOR, MTREX, MVP, MYBBP1A, MYBL2, MYC, MYH9, MYO15B, NACC1, NAP1L4, NAT10, NBN, NCAPD2, NCAPG, NCAPH, NCK2, NCOA2, NCOR1, NCOR2, NDC80,
NEK11, NEK9, NELFB, NELFCD, NELFE, NF1, NFIC, NFKB1, NFKB2, NIBAN2, NIPBL, NLK, NOLC1, NONO, NPM1, NPM3, NQO2, NR2C2, NR2E3, NR2F2, NR2F6, NR3C1, NRG1, NSF, NSUN5,
NTRK1, NUCLEOLIN, NUDC, NUDCD3, NUDT21, NUF2, NUFIP1, NUP107, NUP153, NUP155, NUP37, NUP93, OLA1, ORC2, ORC3, OXSR1, P4HA1, PABPC1, PABPN1, PAF1, PAK1, PAK4, PARP1, PARP4, PARVA,
PARVB, PAXIP1, PBRM1, PCBP1, PCBP2, PCF11, PCNT, PDCD2, PDCD6IP, PDE4A, PDHA1, PDLIM7, PDPK1, PELO, PELP1, PFKM, PFKP, PGC, PHGDH, PHKG2, PICALM, PIK3C2A, PIK3R4, PIN1, PIP4K2C,
PKMYT1, PKN1, PKN2, PKN3, PKP3, PLEC, PLK1, PLK4, PLRG1, PMS1, PNN, PNPLA2, POGZ, POLD1, POLE, POLR1C, POLR2A, POLR2B, POLR2C, POLR2D, POLR2E, POLR2F, POLR2G, POLR2H, POLR2I,
POLR2J, POLR2K, POLR2L, POLR3D, POLR3E, PPARG, PPARGC1A, PPFIA1, PPM1A, PPM1B, PPM1D, PPM1G, PPP1CA, PPP1CC, PPP2R1A, PPP2R1B, PRCC, PRKAA1, PRKAB1, PRKAB2, PRKAG1, PRKCA, PRKCB, PRKCD, PRKCG,
PRKCQ, PRKD2, PRKDC, PRP4K, PRPF19, PRPF3, PRPF40A, PRPF6, PRPF8, PSMC1, PSMC2, PSMC3, PSMC4, PSMC5, PSMC6, PSMD1, PSMD11, PSMD12, PSMD13, PSMD2, PSMD3, PSTPIP2, PTBP1, PTBP2, PTBP3,
PTGES3, PTK2, PTK2B, PTPN18, PUF60, PUM1, PUM2, PURA, PWP1, PYGL, RACGAP1, RAD18, RAD21, RAD50, RADX, RAE1, RAF1, RALY, RANBP2, RANGAP1, RAVER1, RB1, RBBP4, RBBP5, RBBP7,
RBL1, RBM10, RBM14, RBM15, RBM17, RBM39, RBM4, RBM45, RBM7, RBMX, RCHY1, RCOR1, RELA, RFC2, RFC3, RFC4, RFC5, RFX1, RFX5, RIF1, RING1, RIOK1, RIPK2, RMND5B, RNF130,
RNF17, RNF2, RNF20, RNF32-DT, RNF40, ROCK2, RPL12, RPL13, RPL19, RPL22, RPL23A, RPL24, RPL3, RPL31, RPL36, RPL4, RPL7A, RPL8, RPLP0, RPN1, RPS13, RPS14, RPS18, RPS19, RPS2,
RPS25, RPS3, RPS4X, RPS6KA1, RPS6KA2, RPS6KA3, RPS6KA4, RPS6KA6, RPS6KB2, RTCB, RUVBL1, RUVBL2, RXRB, SACK1A, SART1, SART3, SCAF8, SCRIB, SCYL2, SEC16A, SEC23A, SEC23B, SEC24C, SEC31A, SEC31B,
SEH1L, SENP3, SEPTIN7, SEPTIN9, SERPINH1, SETD1B, SETX, SF3A1, SF3A2, SF3A3, SF3B1, SF3B2, SF3B3, SF3B4, SFI1, SFPQ, SGK1, SHC1, SHOC2, SHROOM3, SIK2, SIK3, SIN3A, SIRT1, SKIC2,
SKP1, SKP2, SLK, SMAD1, SMAD2, SMAD3, SMAD4, SMARCA2, SMARCA5, SMARCAD1, SMARCB1, SMARCC1, SMARCC2, SMARCD1, SMARCE1, SMC1A, SMC2, SMC3, SMC4, SMCHD1, SMN2, SNAPC4, SND1, SNRNP200, SNRNP40,
SNRNP70, SNRPA, SNRPA1, SNRPB2, SNRPD1, SNRPD3, SNRPE, SNUPN, SNW1, SNX12, SNX2, SPEG, SPEN, SPTAN1, SPTBN1, SQSTM1, SRC, SRCAP, SREK1, SRP19, SRP54, SRP68, SRP72, SRRM1, SRRM2,
SRSF1, SRSF11, SRSF2, SRSF3, SRSF4, SRSF5, SRSF6, SRSF7, SSB, SSUH2, STAB1, STAG1, STAG2, STAT3, STIP1, STK16, STK24, STK36, SUGT1, SUMO1, SUMO2, SUPT16H, SUPT5H, SUPV3L1, SYK,
SYMPK, SYNCRIP, TAF1, TAF10, TAF11, TAF12, TAF13, TAF15, TAF2, TAF3, TAF4, TAF4B, TAF5, TAF5L, TAF6, TAF7, TAF8, TAF9, TAL1, TANC2, TANK, TAOK1, TAOK3, TARDBP, TBK1,
TBKBP1, TBL1XR1, TBL3, TBP, TCEA1, TCP1, TEC, TEDC1, TERF1, TERF2, TESK2, TGFBR1, THAP1, THOC1, THOC2, THRAP3, TIAL1, TLN1, TLN2, TMEM94, TMOD3, TMPO, TMX1, TNFAIP2, TNFRSF14,
TNIK, TNK1, TNK2, TNPO1, TOX4, TP53, TPR, TPX2, TRAF2, TRAP1, TRIM21, TRIM28, TRIM33, TRIP12, TRIP13, TRMT1L, TRRAP, TRUB1, TSG101, TSLIG3A, TTC4, TTK, TTN, TUBA1A, TUBA1B,
TUBA1C, TUBA3E, TUBA4A, TUBB, TUBB1, TUBB3, TUBB4B, TUBG1, TUBGCP2, TUBGCP3, TUBGCP4, TUFM, TWF1, TYK2, U2AF1, U2AF2, U2SURP, UBA5, UBC, UBE2A, UBE2M, UBE2N, UBE2O, UBE2Q1, UBE2S,
UBL4A, UBN1, UBR5, UCHL5, ULK3, UMPS, UNC45A, UPF1, UPF2, USO1, USP10, USP11, USP24, USP39, USP48, VASP, VIM, VPS33A, VPS33B, VPS36, VPS51, VRK1, WAPL, WDR18, WDR33,
WDR5, WEE1, WIZ, WRNIP1, XPO5, XPO6, XRCC6, XRN2, YBX1, YBX3, YEATS4, YES1, YLPM1, YTHDC2, YWHAE, YWHAQ, YY1, ZBTB7C, ZC3H13, ZC3HC1, ZFP91, ZMYM6, ZNF326, ZNF579, ZNF638
